Organism: Homo sapiens
Source: UniBind robust binding sites (part 5 of 5)
Method: ChIP-seq peaks with a well-placed motif match, within 1000 bases of a transcription start site; from most of the collection's experiments

Genes with a site, most supported first, continued:
AC020910.5, FXYD1, ENSG00000288731, ENSG00000289246, HSPB6, PROSER3, OVOL3, ZNF529, ZNF529-AS1, ZNF875, ZNF570, ZNF569, ZNF540, ZNF571, GGN, SPRED3, LGALS7B, ENSG00000268083, FBXO17, AC011455.6, PAK4, ENSG00000288919, LOC100129935, FBL, ENSG00000187534,
AKT2, SERTAD3, SERTAD3-AS1, BLVRB, SPTBN4, SHKBP1, LTBP4, NUMBL, RAB4B, ENSG00000171570, CYP2S1, TGFB1, EXOSC5, BCKDHA, DMAC2, DMRTC2, LYPD4, CD79A, POU2F2, ENSG00000254887, GSK3A, ENSG00000279539, ERF, ENSG00000268643, PAFAH1B3,
PRR19, RNU4-60P, CEACAM1, PHLDB3, ZNF575, KCNN4, ZNF222, ENSG00000267022, ENSG00000267144, ZNF227, AC092306.1, ZNF296, TRAPPC6A, BLOC1S3, RTN2, OPA3, QPCTL, SNRPD2, IRF2BP1, ENSG00000277748, AC093503.2, ARHGAP35, MIR3190, MIR3191, CCDC9,
AC008532.1, MEIS3, BICRA, AC010519.1, BICRA-AS2, CARD8-AS1, TMEM143, GRWD1, SACK1E, BCAT2, AC026803.1, GYS1, RUVBL2, LHB, TRPM4, ENSG00000268157, FLT3LG, ENSG00000273189, FCGRT, RCN3, BCL2L12, IRF3, RNU6-841P, MED25, AC008655.1,
POLD1, C19orf81, SHANK1, ACP4, KLK15, CTU1, VSIG10L, ENSG00000269181, SPACA6, ZNF613, ZNF841, MIR6801, LOC137778871, ZNF83, LOC122539214, ZNF816, ZNF816-ZNF321P, ZNF845, ZNF765, ZNF813, NLRP12, ENSG00000228323, CNOT3, LENG9, SYT5,
HSPBP1, BRSK1, SBK2, ZNF667-AS1, ZNF667, ZFP28, ZFP28-DT, ZNF543, ZNF548, ENSG00000269533, ZNF551, ENSG00000269026, ZSCAN18, ENSG00000268293, ZNF544, ENSG00000283515, ZSCAN22, LOC105372480, ZNF837, ZNF446, AC012313.7, SLC27A5, ZBTB45, ENSG00000269032, SH3YL1,
ACP1, COLEC11, LOC105373418, TAF1B, GRHL1, ENSG00000289033, KLF11, ENSG00000270488, SLC66A3, LOC100506405, ENSG00000289364, RN7SKP168, SLC7A15P, AC012065.1, AC018742.1, AC012506.2, CIMIP2C, CIB4, GTF3C2, GTF3C2-AS2, ZNF513, PPM1G, LINC01460, BABAM2, RBKS,
PPP1CB, LOC100505774, TRMT61B, LBH, ENSG00000230118, GALNT14, DPY30, ENSG00000288937, BIRC6, ENSG00000196085, PRKD3, PIRAT1, ENSG00000235848, AC016995.1, DHX57, MORN2, SOS1, LINC01914, MTA3, SLC3A1, PREPL, RN7SL414P, PRKCE, EPAS1, RHOQ,
ATP6V1E2, SOCS5, ENSG00000222005, NRXN1, CRYGGP, ERLEC1, ENSG00000115239, CIMIP6, EML6, ENSG00000233723, REL, REL-DT, PUS10, PEX13, XPO1, ENSG00000227361, FAM161A, ENSG00000289247, EHBP1, OTX1, UGP2, VPS54, AFTPH, ENSG00000260101, MIR4434,
CEP68, LINC02245, ENSG00000226819, ETAA1, LINC01829, LINC01812, RN7SL604P, SNRNP27, C2orf42, MCEE, MPHOSPH10, PAIP2B, ZNF638, EXOC6B, SPR, SFXN5, DGUOK-AS1, TET3, MTHFD2, SLC4A5, DCTN1, MOGS, AC005041.5, LBX2, LBX2-AS1,
SEMA4F, HK2, HK2-DT, EVA1A, TMSB10, AC022210.2, RNF181, ENSG00000288858, C2orf68, POLR1A, PTCD3, IMMT, AC009309.1, KRCC1, RPIA, EIF2AK3, IGKV1D-8, AC027612.5, ENSG00000261522, PROM2, ENSG00000227120, ENSG00000235959, AC012307.1, AC021188.1, ANKRD39,
AC017099.2, ZAP70, UNC50, COA5, CRACDL, LOC105373508, ENSG00000289077, ENSG00000230140, LOC124900520, UXS1, AC005040.2, ENSG00000259863, FBLN7, POLR1B, IL36RN, AC104653.2, DDX18, CCDC93, ENSG00000279227, INSIG2, EN1, ENSG00000286481, LINC01826, ENSG00000270815, AC110926.2,
GPR17, UGGT1, ENSG00000289982, CCDC74B, VMA22, IMP4, ENSG00000225448, MTND1P26, MTND2P18, CCDC74A, AJ239322.2, ENSG00000227745, RNA5SP104, RAB3GAP1, LCT-AS1, ENSG00000279024, SPOPL, ENSG00000228043, LRP1B, TEX41, LINC01911, RNU6-715P, ENSG00000289474, LYPD6B, LYPD6,
MMADHC, MMADHC-DT, AC079790.1, AC012501.2, NR4A2, GPD2, ITGB6, LINC02478, RBMS1, MIR4785, KRT18P46, CSRNP3, AC009495.3, AC009495.2, STK39, PPIG, ENSG00000275414, GAD1, METAP1D, ENSG00000232788, CDCA7, LOC100289479, SP3, ENSG00000289296, AC016737.2,
CIRSR, SCRN3, AC074286.1, HNRNPA3, AC079305.3, MIR4444-1, MIR3128, MIR6512, RBM45, AC010680.2, AC009478.1, SCHLAP1, ITPRID2, ENSG00000260742, ITGAV, WDR75, ENSG00000288866, ASNSD1, ASDURF, ENSG00000286165, NAB1, AC006460.2, MYO1B, MYO1B-AS1, AC010983.1,
GTF3C3, SATB2, SATB2-AS1, ENSG00000244301, CFLAR-AS1, ALS2, CDK15, RNU6-474P, INO80D, ENSG00000227946, AC007383.3, LINC01802, FZD5, ENSG00000228111, RNA5SP118, ACADL, AC093865.1, AC072062.1, IGFBP2, CXCR1, AC021016.2, TTLL4, WNT6, LOC124906119, NHEJ1,
ABCB6, LOC105373888, ENSG00000231802, EPHA4, ENSG00000233868, ENSG00000228670, ENSG00000230621, AC062015.1, IRS1, AC010735.2, COL4A4, AGFG1, MIR5703, SCYGR2, SCYGR3, SLC19A4P, LINC01807, ITM2C, AC017104.3, ENSG00000275157, EIF4E2, TIGD1, MIR5001, NGEF, ENSG00000289129,
SCARNA6, UGT1A10, AC005538.3, SPP2, ENSG00000280744, AC084030.1, COPS8, COPS8-DT, RAMP1, UBE2F, UBE2F-SCLY, PER2, ASB1, AC016999.1, AC124861.1, CAPN10, CAPN10-DT, PPP1R7, PASK, THAP4, AL034548.1, C20orf96, NRSN2-AS1, RBCK1, LOC100289473,
AL117335.1, ZNF343, ENSG00000256566, LINC01730, AP5S1, RNF24, AL133396.2, RASSF2, CDS2, TMX4, ENSG00000229766, AL354824.1, SNAP25, SLX4IP, ENSG00000230990, AL121582.1, ENSG00000273998, AL121892.1, AL132765.2, AL160411.1, KAT14, RN7SL14P, ZNF133, SEC23B, LOC284788,
LOC105372564, RNA5SP478, CST9, CST1, CST7, ENSG00000286311, LOC101929698, E2F1, ZNF341, LOC124904890, DYNLRB1, AL109824.1, GGT7, MYH7B, ENSG00000279253, GDF5, CEP250, MIR1289-1, ERGIC3, MYL9, RAB5IF, MANBAL, VSTM2L, TTI1, RPRD1B,
RN7SL237P, AL359555.1, SNORA71A, SNHG11, RALGAPB, LPIN3, SRSF6, ENSG00000288000, SGK2, LINC01728, ADA, KCNK15, LINC01260, AL118522.1, WFDC5, ENSG00000283142, LOC101929863, ENSG00000289172, SDC4, NDUFB4P10, DNTTIP1, WFDC3, UBE2C, ZSWIM1, PLTP,
ELMO2, TP53RK, ENSG00000271784, EYA2, ZMYND8, RNU6-563P, AL354813.1, AL357558.3, ENSG00000287335, LINC01273, CEBPB, ZFP64, TSHZ2, ENSG00000236352, BCAS1, AL109806.2, RAE1, PMEPA1, GNAS, ENSG00000225806, NELFCD, ENSG00000285091, PRELID3B, ENSG00000228340, LSM14B,
ENSG00000289236, RBBP8NL, LOC105372710, ENSG00000236527, LINC01056, BIRC7, MIR3196, SRMS, FNDC11, ENSG00000290226, DNAJC5, MIR647, PRPF6, C20orf204, AL355803.1, ENSG00000286155, HSPA13, AP001439.1, APP-DT, CCT8, ENSG00000236056, KRTAP27-1, KRTAP20-4, MIS18A, CFAP298,
CFAP298-TCP10L, LINC01690, IFNAR2, IFNAR2-IL10RB, ENSG00000223799, IL10RB, IFNAR1, ENSG00000289238, ENSG00000289939, TMEM50B, ENSG00000249209, LINC00160, CBR3, CLDN14, ENSG00000223741, AP000697.1, HLCS, AP001437.1, AP001437.2, LOC105372802, ENSG00000235888, GET1, LCA5L, SH3BGR, MIR6508,
LINC00112, LINC00479, ENSG00000289322, TFF2, TMPRSS3, ENSG00000237864, CSTB, AGPAT3, ENSG00000289546, KRTAP10-4, SUMO3, PTTG1IP, ENSG00000289009, ADARB1, SSR4P1, COL18A1-AS2, AL133493.2, ENSG00000253691, HDHD5, HDHD5-AS1, AC016027.3, CA15P1, SLC25A1, HIRA, MRPL40,
ENSG00000289960, MED15, YPEL1, MAPK1, IGLVIV-65, IGLV7-43, GGTLC2, ENSG00000227755, LOC124900476, CHCHD10, ENSG00000251357, GGTLC4P, ENSG00000225098, KIAA1671, TFIP11, TFIP11-DT, Z99774.1, GAS2L1, AC000035.1, DUSP18, OSBP2, RPS18P14, PRR14L, ENSG00000230866, RFPL2,
SLC5A4-AS1, RTCB, LARGE1, MCM5, RBFOX2, MYH9-DT, IFT27, ENSG00000287236, C1QTNF6, RAC2, EIF3L, ENSG00000278948, PICK1, BAIAP2L2, GTPBP1, AL021707.8, APOBEC3A, PDGFB, AL031590.1, RPL3, SNORD43, ATF4, TMA7B, SACK1F, AL035658.1,
RANGAP1, ACO2, TOB2, ENSG00000289841, SHISA8, CENPM, NAGA, Z99716.2, NDUFA6, NDUFA6-DT, AL021878.2, RNU6-513P, SCUBE1-AS1, PNPLA3, ENSG00000279642, PHF21B, WNT7B, ENSG00000182257, AL121672.3, LOC105377205, PANX2, TUBGCP6, ENSG00000288871, CR559946.1, MIOX,
SCO2, RPL23AP82, CRBN, ENSG00000275981, LOC124906209, EDEM1, AC026202.2, AC026202.3, SSUH2, SRGAP3-AS2, SRGAP3, SRGAP3-AS4, OGG1, PRRT3-AS1, AC022007.1, ENSG00000287964, RPL13AP27, AC022001.2, TIMP4, TSEN2, NR2C2, BTD, PLCL2, SATB1, RAB5A,
EFHB, MIR3135A, UBE2E2, UBE2E2-DT, NR1D2, NKIRAS1, ENSG00000223968, AZI2, ZCWPW2, ENSG00000283563, GADL1, RPSAP11, CMTM6, CLASP2, PDCD6IP, PDCD6IP-DT, MLH1, EPM2AIP1, ENSG00000224080, ENTPD3, EEF1GP3, AC122683.1, CTNNB1, TRAK1, VIPR1,
ENSG00000232354, SS18L2, ANO10, AC124045.1, EXOSC7, ZDHHC3, LIMD1, FYCO1, ENSG00000288717, LRRC2, ENSG00000280173, RPS27P30, CAMP, PFKFB4, NCKIPSD, PRKAR2A, PRKAR2A-AS1, WDR6, MIR4271, ENSG00000244730, INKA1, MST1R, AC105935.1, SEMA3F, RBM15B,
ENSG00000280422, GLYCTK, PHF7, BAP1, NISCH, ENSG00000275956, ACTR8, AC115282.2, LRTM1, WNT5A, ARHGEF3, AC097358.2, RPS8P5, FLNB, AC137936.1, ACOX2, AC138057.1, PRICKLE2-AS3, ADAMTS9-AS2, ADAMTS9, ARL6IP5, LINC00877, SHQ1, RN7SL647P, AC108690.1,
ENSG00000243694, RNU2-28P, CHMP2B, RBBP4P2, ENSG00000242911, LOC124906343, MIR3921, FILIP1L, TBC1D23, MYH15, NECTIN3, ENSG00000242242, AC117509.1, SLC35A5, ATG3, CCDC80, GTPBP8, AC074044.1, RMP64, NEPRO-AS1, BOC, SIDT1, NAA50, H2BP3, AC092468.1,
LINC00901, ENSG00000274732, TMEM39A, ENSG00000272967, COX17, GSK3B, GSK3B-DT, GPR156, LRRC58, BTNL12P, AC072026.3, PDIA5, RNU6-143P, 7SK, ENSG00000280042, AC063919.2, KLF15, ABTB1, ENSG00000239405, ENSG00000288996, AC108673.3, HMCES, AC137695.3, TMCC1, LINC02014,
RNU6-726P, NUDT16L2P, NUDT16-DT, MRPL3, LOC105374114, UBA5, ENSG00000251011, SRPRB, AC080128.2, PCCB, NCK1, NCK1-DT, ARMC8, NME9, CEP70, SLC25A36, ENSG00000249540, TFDP2, RNA5SP144, GYG1, ENSG00000240216, AC108751.4, RNF13, PFN2, ENSG00000289086,
ERICH6, ERICH6-AS1, ENSG00000239941, ENSG00000239443, PLCH1, AC084036.1, ENSG00000240875, RNA5SP146, AC092944.1, SHOX2, LXN, ENSG00000243675, C3orf80, IL12A-AS1, RNU7-136P, B3GALNT1, SPTSSB, ENSG00000206120, MECOM-AS1, SKIL, TNIK, ENSG00000279673, ENSG00000287899, FNDC3B, TNFSF10,
NAALADL2, MIR7977, LINC00501, AC007953.1, LINC01014, ENSG00000275163, MFN1, ACTL6A, PSMG3P2, AC021055.1, EIF3EP4, EIF2B5, ENSG00000272721, FAM131A, THPO, CHRD, MAGEF1, LOC107986163, ENSG00000288576, LIPH, LINC02052, DNAJB11, TBCCD1, ST6GAL1, BCL6,
ENSG00000289331, ENSG00000290021, P3H2, CCDC50, LINC02026, ENSG00000289385, ENSG00000288979, TMEM44, ENSG00000229334, LINC01972, LINC01968, ACAP2, DYNLT2B, TM4SF19-AS1, ENSG00000272741, UBXN7, DLG1, DLG1-AS1, BDH1, FYTTD1, RUBCN, DRC9, RPL35A, ZNF595, ZNF141,
ENSG00000251535, AC079140.6, PIGG, TMEM271, NEUID, PCGF3, ENSG00000215367, CTBP1, MAEA, SH3BP2, HTT-AS, RGS12, TMEM128, ENSG00000289032, LYAR, ZBTB49, RN7SKP113, ENSG00000284847, S100P, ENSG00000279859, AFAP1-AS1, AC104825.1, ENSG00000250634, FGFBP2, QDPR,
ENSG00000283219, FAM184B, PPARGC1A, ENSG00000289902, CCDC149, AC024132.1, LINC02261, AC097480.1, ENSG00000286212, ENSG00000251438, KLF3, ENSG00000231160, TLR10, WDR19, ENSG00000249207, RFC1, CHRNA9, RNU7-74P, MIR4802, AC111198.1, GUF1, OCIAD1, LRRC66, ENSG00000251105, CLOCK,
ENSG00000272969, EXOC1-AS1, AASDH, ENSG00000269921, SPMAP2L, CHAER1, REST, ENSG00000248692, ENSG00000236562, CENPC, TMPRSS11F, UGT2B7, SULT1E1, HTN3, HTN1, MUC7, RASSF6, G3BP2, USO1, ENSG00000229717, FAM47E, CCNI, ENSG00000289496, HIGD1AP13, FGF5,
RASGEF1B, ENOPH1, HNRNPDL, LIN54, PLAC8, SCPPPQ1, ABCG2, PPM1K, PPM1K-DT, HERC6, ENSG00000249934, BMPR1B, RAP1GDS1, ENSG00000214559, ENSG00000289532, DAPP1, PPP3CA, PPP3CA-DT, BANK1, SLC39A8, RNU7-151P, PPA2, ARHGEF38, ENSG00000250522, ENSG00000248778,
DKK2-AS2, CFI, ENSG00000285330, GAR1, GAR1-DT, ENSG00000249519, LINC02945, ARSJ, RPF2P2, RNU6-119P, ENSG00000291201, METTL14, METTL14-DT, PDE5A, CCNA2, SPRY1, HSPA4L, PGRMC2, LINC03140, AC093916.1, SLC7A11-AS1, ENSG00000288785, NDUFC1, NAA15, ENSG00000196951,
TBC1D9, ENSG00000273472, OTUD4, MIR7849, RFPL4AP4, LRBA, FHIP1A-DT, AC080078.1, MIR4453HG, MIR4453, ARFIP1, TIGD4, AC106865.2, DCHS2, LOC105377503, MTND2P33, MTND1P22, AC093817.2, SMIM31, LOC391713, MSMO1, ENSG00000249623, RPL9P16, NEK1, ENSG00000198948,
SAP30, SAP30-DT, AC012055.1, SPCS3, SPCS3-AS1, ENSG00000289149, VEGFC, AGA, AC020551.1, DCTD, AC019193.2, ING2, LINC02363, AC099343.2, SORBS2, ENSG00000249539, SDHA, CCDC127, ENSG00000286001, SLC9A3-OT1, ENSG00000225138, CEP72, ENSG00000249650, IRX2, ENSG00000186493,
AC010266.2, ADCY2, MTRR, FASTKD3, ENSG00000278865, ENSG00000279979, ZNF622, ENSG00000289112, ENSG00000243538, AC139497.1, PRDM9, ENSG00000248156, AC034223.1, SKP2, LMBRD2, NADK2, RANBP3L, AC114277.1, NIPBL, ENSG00000248587, LINC00604, CARD6, RIMOC1, FBXO4, GHR,
ANXA2R-AS1, ENSG00000177738, ZBTB35, MRPS30, MRPS30-DT, FST, MTREX, DHX29, PART1, ENSG00000273701, ENSG00000275634, RNF180, ERBIN, LOC124900212, CCNB1, AC010273.2, CENPH, ENSG00000280187, GTF2H2C, H2BL1P, BTF3, ENSG00000272525, ANKRA2, UTP15, LINC02122,
LINC01331, HMGCR, AC008897.2, CERT1, POLK, F2RL2, RN7SL208P, TBCA, ARSB, ENSG00000214890, TENT2, MSH3, DHFR, ZCCHC9, CKMT2-AS1, ENSG00000214853, CCNH, ENSG00000285190, AC008525.2, MEF2C-AS1, CETN3, CETN3-AS1, ADGRV1, NR2F1, ENSG00000287180,
ENSG00000287447, PCSK1, AC020900.1, RIOK2, AC008883.3, RGMB, RGMB-AS1, MACIR, NUDT12, RNA5SP189, FBXL17, ENSG00000286503, ENSG00000272523, ENSG00000289260, TMEM232, AC010395.1, COMMD10, ENSG00000271918, LOC124900192, SRFBP1, ZNF474-AS1, SNX24, CEP120, CSNK1G3, ENSG00000288766,
ZNF608, ENSG00000248752, GRAMD2B, SLC12A2, SLC12A2-DT, ADAMTS19, ENSG00000249421, HINT1, ENSG00000280104, VDAC1, AC008608.2, CDKL3, UBE2B, ENSG00000273345, ENSG00000279469, ENSG00000250564, BRD8, KIF20A, RNU5B-4P, UBE2D2, NRG2, PURA, LOC124900193, CYSTM1, HBEGF,
ANKHD1, ANKHD1-DT, ANKHD1-EIF4EBP3, EIF4EBP3, APBB3, SLC35A4, MIR6831, PCDHA13, ENSG00000278901, PCDHAC1, TAF7, ENSG00000288095, RELL2, HDAC3, GNPDA1, ENSG00000249881, ENSG00000285605, TCERG1, DPYSL3, JAKMIP2-AS1, SPINK6, ARHGEF37, SLC26A2, SYNPO-AS2, DCTN4,
FAXDC2, CYFIP2, NIPAL4, ENSG00000285868, CLINT1, AC091979.2, AC134043.2, UBLCP1, ENSG00000288764, ADRA1B, LINC01847, ENSG00000248626, PWWP2A, SLU7, LINC02159, LOC102546299, RPS15P6, ENSG00000253512, AC008708.1, ENSG00000253978, RARS1, RANBP17, NPM1, LOC105377727, LINC01944,
ERGIC1, RPL26L1, RPL26L1-AS1, ENSG00000280068, NOP16, HIGD2A, RNF44, CDHR2, TSPAN17, FGFR4, RAB24, PRELID1, LMAN2, RGS14, ENSG00000279821, PDLIM7, TMED9, N4BP3, ENSG00000253698, OR2Y1, LINC01962, AC008443.9, AL033381.3, SERPINB6, NQO2,
NQO2-AS1, PSMG4, SLC22A23, PXDC1, ENSG00000270504, RPS25P7, DDERMMAL, RPP40, LYRM4-AS1, AL031123.2, ENSG00000288860, AL158817.1, ENSG00000285219, MAK, AL139807.1, RANBP9, ENSG00000229931, KIF13A, KDM1B, ENSG00000289981, ENSG00000233848, LINC02828, RIPOR2, LOC105374981, CMAHP,
H1-1, H4C3, H2AC6, H2BC4, ENSG00000291336, ENSG00000291338, BTN3A2, BTN2A3P, HCG11, H2BC11, H2AC11, H2BC12, H2AC12, MIR3143, ENSG00000290009, POM121L2, H2BC13, H2AC13, ENSG00000217862, H2BC14, H2AC14, H4C11, H1-5, H4C13, H2BC17,
H2AC17, ZSCAN16, ENSG00000176933, ZSCAN23, GPX5, SCAND3, SCAND3-AS1, ENSG00000225173, LINC01623, ENSG00000204709, OR2J3, ENSG00000290479, OR2G1P, ENSG00000230056, MAS1LP1, ENSG00000229281, GABBR1, HLA-F, ENSG00000225864, ENSG00000229068, HLA-E, ATAT1, IER3, ENSG00000222895, POU5F1,
AL662844.3, HLA-B, ENSG00000271581, ENSG00000230994, HCP5, ENSG00000233902, NFKBIL1, ATP6V1G2, ATP6V1G2-DDX39B, GPANK1, DDAH2, CLIC1, MSH5, MSH5-SAPCD1, HSPA1A, HSPA1L, HSPA1B, ENSG00000289829, SNORD52, SNHG32, SKIC2, NELFE, WHR1, DXO, PPT2,
PPT2-EGFL8, LOC100507547, ENSG00000285085, AGPAT1, PBX2, GPSM3, ENSG00000250264, PSMB8-AS1, PSMB8, PSMB9, TAPBP, ZBTB22, KIFC1, PHF1, BAK1, GRM4, NUDT3, RPS10P13, ENSG00000227154, TEAD3, MAPK14, KCTD20, PXT1, ENSG00000229559, MIR4462,
ZFAND3, ZFAND3-DT, BTBD9, DNAH8, ENSG00000236355, SAYSD1, KIF6, NFYA, LINC01276, FOXP4, FOXP4-AS1, PRICKLE4, UBR2, ATP6V0CP3, ZNF318, ENSG00000287055, AL359813.2, GTPBP2, CDC5L, RUNX2, SUPT3H, RCAN2-DT, TNFRSF21, CRISP3, TIAL1P1,
PKHD1, PAQR8, GSTA3, RN7SL244P, LRRC1, TINAG, SACK1B, BEND6, KHDRBS2, LOC124900229, FAM135A-AS1, ENSG00000218483, COX7A2, PHIP, AL356776.2, HMGN3, HMGN3-AS1, TTK, AL359715.1, TPBG, ENSG00000286875, CEP162, LINC02535, NT5E, SNORD50B,
BACH2, ENSG00000260271, MAP3K7, ENSG00000288085, UFL1, ENSG00000233797, NDUFAF4, KLHL32, USP45, POPDC3, ATG5, RTN4IP1, CD24, RPS24P12, SESN1, CEP57L1, CD164, AL359711.2, MICAL1, REV3L, TRAF3IP2-AS1, FYN, FYN-DT, ENSG00000237234, ENSG00000226440,
ENSG00000281613, KRT18P65, LOC124901497, ENSG00000228624, ENSG00000219619, LINC02534, CALHM4, RSPH4A, ZUP1, GOPC, TBC1D32, GJA1, TPD52L1, NCOA7-AS1, ECHDC1, ENSG00000219284, EEF1DP5, AKAP7, SLC18B1, HBS1L, LOC124901405, PDE7B, COX5BP2, ENSG00000220412, VTA1,
NMBR, ADGRG6, ENSG00000229036, FUCA2, ENSG00000276680, SF3B5, RNA5SP222, AL138916.1, STXBP5, SAMD5, UST, LOC124901426, TAB2, LRP11, RAET1E-AS1, PLEKHG1, ZBTB2, DCPH1, RMND1, ENSG00000217372, RGS17, MTCO3P31, MTATP6P31, ENSG00000242246, TFB1M,
AL031773.1, EZR, EZR-AS1, RSPH3, TAGAP-AS1, IGF2R, LPAL2, DKFZp451B082, Z97205.1, ENSG00000216624, AL627443.3, RPS6KA2, FRMD1, DACT2, AL109924.4, AL078605.1, PSMB1, PDCD2, FAM20C, AC147651.3, CHLSN, MAD1L1, NUDT1, MRM2, ENSG00000286192,
GNA12, TNRC18, ENSG00000290091, LINC02983, AIMP2, PMS2, MIOS, ENSG00000272894, COXFA4, AC007029.1, TMEM106B, DGKB, SNORA63, AC010082.1, MACC1, GIRGL, SP4, ENSG00000290069, ENSG00000234999, SNX10, ENSG00000286507, ENSG00000213786, HOXA5, HOXA10-AS, MIR196B,
HOXA10, HOXA10-HOXA9, ENSG00000277553, AC004549.1, CPVL-AS2, AC005162.2, CPVL, CHN2, AC004593.2, ZNRF2, AC005154.4, AC005154.3, ENSG00000281039, AC004691.1, LSM5, KBTBD2, DPY19L1, DPY19L2P1, ANLN, MATCAP2, AC007349.1, MIR1200, GPR141, ENSG00000290149, STARD3NL,
ENSG00000225992, VPS41, ENSG00000270797, RN7SL496P, LINC01449, ENSG00000289403, PSMA2, MRPL32, ENSG00000256646, COA1, DBNL, ENSG00000288746, NUDCD3, DDX56, MIR4657, CCM2, LOC730338, LINC03211, AC020743.2, RNU6-1091P, AC005999.1, LOC124900240, SEC61G, SEC61G-DT, ENSG00000280890,
SUMF2, ZNF680, AC114501.3, RNU6-912P, LINC00174, KCTD7, ENSG00000284461, ENSG00000291153, PMS2P4, SBDSP1, POM121, AC211476.2, VPS37D, CLDN3, ELN-AS1, CLIP2, ENSG00000287815, ENSG00000279005, RCC1L, PMS2P3, HIP1, ENSG00000227038, UPK3B, GSAP, ENSG00000237620,
RNA5SP234, EIF4EP4, ENSG00000233491, PCLO, ADAM22, AC003991.1, ENSG00000270812, STEAP1, LINC02932, CYP51A1, CYP51A1-AS1, PEX1, RBM48, FAM133B, CDK6-AS1, SAMD9, ZNF655, ENSG00000272647, ENSG00000273407, GJC3, AC004522.3, STAG3, NYAP1, AC092849.3, SRRT,
MIR4653, ENSG00000232445, IFT22, MIR548O, POLR2J, POLR2J2, POLR2J2-UPK3BL1, FAM185A, AC105052.5, NAPEPLD, DPY19L2P2, LHFPL3-AS1, PUS7, EFCAB10, ENSG00000231167, SYPL1, HBP1, DUS4L, DUS4L-BCAP29, BCAP29, AC004839.2, LOC124901861, PNPLA8, TMEM168, MIR3666,
MDFIC, CAV2, AC006159.1, MET, ENSG00000004866, ST7-OT4, ST7-AS1, ENSG00000273596, ENSG00000275359, ENSG00000277583, ENSG00000288635, AC002529.1, RNA5SP241, FEZF1, FEZF1-AS1, CADPS2, NDUFA5, TMEM229A, AC006148.1, ZNF800, GCC1, ENSG00000228700, RNU7-54P, RNU6-177P, CALU,
TNPO3, TPI1P2, ENSG00000242162, CPA2, MEST, ENSG00000277269, LOC101928782, AC009276.1, CYREN, ENSG00000271414, RNU6-1154P, LOC105375523, LOC124900235, PTN, RN7SKP223, ADCK2, TRPV6, ENSG00000239293, TMEM139, EPHA1-AS1, EPHA1, TPK1, CUL1, AC005229.4, EZH2,
RNY1, GHET1, ZNF398, ZNF425, ZNF282, ZNF212, ZNF783, ATP6V0E2, ZNF775, LOC128092247, TMUB1, GBX1, SMARCD3, AC005486.1, KMT2C, LOC105375587, LOC105375610, DYNC2I1, AC004863.1, CLN8, CLN8-AS1, KBTBD11-OT1, AC019257.9, ERI1, PPP1R3B,
AC079200.1, SOX7, TDH-AS1, MICU3, ENSG00000289225, VPS37A, CNOT7, MTUS1, NUDT18, HR, HRURF, POLR3D, MIR320A, PDLIM2, LOC254896, ENSG00000284956, LOXL2-AS1, ADAM28, ENSG00000253832, AC107373.3, ENSG00000287185, PPP2R2A, AC108449.2, AC131254.2, TAGLN2P2,
GTF2E2, TTI2, SNORD13, AF279873.4, AC091182.2, ERLIN2, LOC102723701, PLPBP, NSD3, AC087623.2, LETM2, ENSG00000289104, GPAT4, ENSG00000253133, AC027702.1, KAT6A, ENSG00000271938, ENSG00000289603, AC103724.3, IKBKB, IKBKB-DT, RNF170, HOOK3, MIR4469, HGSNAT,
ENSG00000290028, ENSG00000253455, ENSG00000253380, RB1CC1, ENSG00000288818, RGS20, LOC105375840, SNORA1B, ENSG00000248578, BPNT2, NSMAF, ARMC1, SGK3, CSPP1, COPS5, RDH10, RPL7, STAU2, CRISPLD1, ZFHX4, RNU6-1220P, TPD52, ENSG00000276418, RN7SL41P, ZNF704,
ENSG00000253677, IMPA1, AC060765.1, LINC02849, ATP6V0D2, LOC105375623, CPNE3, RMDN1, PARAIL, ENSG00000275103, TMEM64, ENSG00000271202, ENSG00000253577, RBM12B, RBM12B-DT, RBM12B-AS1, PDP1, MIR378D2HG, VIRMA, VIRMA-DT, ENSG00000261437, AC068189.1, CFAP418, CFAP418-AS1, UQCRB,
UQCRB-AS1, MTERF3, PTDSS1, LAPTM4B, RPS23P1, RNU6-703P, NIPAL2, ENSG00000253468, RNU6-748P, COX6C, AC105328.1, SPAG1, YWHAZ, ZNF706, LOC101927245, AC025370.2, DCSTAMP, ANGPT1, ENSG00000253228, RSPO2, LOC101927413, AC021237.1, ENSG00000241385, LINC01609, RAD21,
RAD21-AS1, MIR3610, TAF2, AP005717.2, DEPTOR, ENSG00000245330, AC037486.1, DERL1, ENSG00000253258, NTAQ1, ATAD2, ENSG00000250727, LOC105375747, LOC101927657, MIR1204, RNU4-25P, ENSG00000278275, MIR1206, AC103718.1, CYRIB, ASAP1, PHF20L1, ENSG00000289906, KHDRBS3, AC040914.1,
LOC105375775, RNU6-144P, AC105213.1, LOC124900270, ARC, PSCA, ENSG00000253196, SLURP2, LY6E, ENSG00000247317, ENSG00000291308, MINCR, ZNF696, ENSG00000272172, MROH6, PYCR3, CYC1, MROH1, SCX, CATSPERQ, ENSG00000271698, FBXL6, ARHGAP39, ZNF517, ZNF7,
ZNF252P-AS1, ZNF252P, AL161725.2, ECM1P1, AL136980.1, ERMP1, DMAC1, MPDZ, AL162386.2, BNC2-AS1, SAXO1, RRAGA, ACER2, AL391834.3, ENSG00000277653, LINC01239, IZUMO3, AL353811.1, SMU1, CHMP5, BAG1, NFX1, AQP7, LOC105376020, NOL6,
AL356489.1, PRSS3, UBAP2, RN7SKP114, ENSG00000288949, DCTN3, SIGMAR1, DNAJB5, DNAJB5-DT, SPATA31G1, PIGO, PIGO-AS1, MIR4667, CCDC107, RMRP, TPM2, RECK, ENSG00000291061, ENSG00000180071, ENSG00000204860, ENSG00000229273, GLIDR, PGM5P2, LOC107984035, ENSG00000291170,
AL512625.2, ENSG00000279706, CYP1D1P, FRMD3, NAA35, LOC105376127, CTSL, SPIN1, MIR4289, GADD45G, AL162585.1, BICD2, ANKRD19P, LOC101929748, ENSG00000288271, CARD19, LOC101927993, MIRLET7F1, MIRLET7A1, SLC71A2, PCAT7, AL807757.2, AL161729.2, ZNF367, PTCSC2,
ANP32B, RNU6-918P, SEPTIN7P7, COL15A1, ENSG00000270412, STX17, ENSG00000255145, ERP44, INVS, ENSG00000234502, ZNF189, MRPL50, ABCA1, AL359182.1, ENSG00000289987, RN7SL659P, CTNNAL1, TMEM245, PALM2AKAP2-AS1, LPAR1, ZNF483, RNU6-1013P, ENSG00000259953, RN7SL57P, PTBP3,
INIP, KIF12, COL27A1, WHRN, TMEM268, ENSG00000230284, PAPPA, TRIM32, ASTN2, NDUFA8, MORN5, LOC613206, ENSG00000289285, PBX3, ENSG00000229582, ZNF79, CFAP157, AK1, DPM2, ENSG00000234771, LCN2, DNM1, CIZ1, AL359091.4, SLC27A4,
DYNC2I2, ENSG00000204055, NTMT1, TOR1B, GPRACR, AIF1L, POMT1, PRRT1B, MED27, BARHL1, AK8, GFI1B, GBGT1, ENSG00000285245, SURF1, SURF2, VAV2, BRD3, ENSG00000238058, TMEM250, SNAPC4, PMPCA, ENTR1, EGFL7, SNHG7,
LCN8, PHPT1, ENSG00000288873, TRAF2, MIR4479, ENSG00000213590, CLIC3, ENTPD2, MRPL41, GTPBP6, PPP2R3B, AL732314.6, AL672277.1, AKAP17A, ENSG00000169084, ZBED1, CD99P1, MIR6089, LINC03112, NLGN4X, MIR4770, PNPLA4, ENSG00000285679, RNA5SP499, MID1,
LIMK2P1, MSL3, TMSB4X, CLTRN, ENSG00000285602, AP1S2, TXLNG, AL807740.1, SAT1, SAT1-DT, LOC127933115, KLHL15, PDK3, SNRPEP9, AL121578.3, SRPX, ENSG00000289570, AC092268.2, ENSG00000287223, SLC9A7, USP11, ELK1, PORCN, PORCN-DT, EBP,
ENSG00000286268, TBC1D25, WDR13, AC231533.1, HDAC6, GRIPAP1, ENSG00000279422, PRICKLE3, SYP, MAGED1, AL591212.1, ENSG00000235262, ENSG00000235416, GNL3L, RRAGB, SPIN4, KIF4A, PDZD11, ENSG00000229324, PIN4, RPS4X, ENSG00000231549, PBDC1, ATRX, COX7B,
PGK1, ATP7A, ENSG00000248503, TSPAN6, CENPI, TIMM8A, ARMCX1, LOC100420247, ZMAT1, BEX2, LL0XNC01-250H12.3, RAB40A, TMSB15B, ENSG00000231728, ENSG00000288597, RPL18AP14, MORC4, ENSG00000289923, NXT2, MIR3978, AMMECR1, LHFPL1, ENSG00000270413, IL13RA2, DANT2,
STEEP1, MCTS1, MTCO1P53, MTND4LP1, MTND4P24, ENSG00000225689, ZDHHC9, ZNF280C, RAP2C, RAP2C-AS1, MBNL3, TFDP3, CCDC160, MOSPD1, ZNF449, ZNF75D, ENSG00000290806, FHL1, HTATSF1, ZIC3, LINC00632, LOC105373347, MIR506, MIR507, ENSG00000176289,
AC244197.2, HMGB3, ZNF185, LOC124905237, TREX2, HAUS7, SLC6A8, FLNA, EMD, ATP6AP1, ATP6AP1-DT, SLC10A3, RAB39B

Transcription factor: SMAD3 (SMAD family member 3)
